Organism: Candida albicans SC5314
Source: Candida Genome Database phenotype annotations

Genes whose perturbation gives this phenotype (1):
- GRF10 (Grf10p): null, homozygous diploid, classical genetics, 10 mM copper sulfate PMID:36966423

Phenotype: resistance to chemicals: increased (copper(II) sulfate)
Parent terms: is a resistance to chemicals: increased
